# regulation of actin cytoskeleton organization (GO:0032956)

Organism: Danio rerio
Source: FishEnrichr library GO Biological Process GeneRIF Predicted zscore
Set type: genes predicted for the term from their co-expression with genes already linked to it

Genes (89):
tpm4a, stac3, col1a1b, itgb1a, yap1, zeb1b, hspb7, dusp6, ldb3a, itga5, lrp5, amotl2a, sulf1, creb3l2, adgra2, fermt2, cavin1b, myh10, cdh5, col2a1b, myo18ab, jam3b, col12a1a, cemip2, macf1a,
tgfb2, unc45b, rtn4a, cdon, akt2, septin9a, tp53bp2a, ehd1b, ajuba, pdgfra, cdh2, rock2a, mef2ca, nppb, trim63a, notch1b, mcamb, il6st, actc2, lrrc39, plod1a, mybpc2b, col18a1a, trpv4, tnnt2a,
smyd1b, plxnb2a.1, pard6gb, actn2b, rnf207b, inppl1a, myo1cb, ippk, vclb, cav3, mmp15b, ctnna1, hspg2, vdac2, rbm24a, col12a1b, prdm5, gata5, ltbp3, tgfb3, erbb2, fgfr1a, col4a5, hspb11, foxo4,
mustn1b, col4a6, nppa, cav1, tbx20, gapdh, msrb3, tbx5a, popdc2, dtnba, myh9a, mical2a, ppp2r3a, myo18aa
